congenital nonspherocytic hemolytic anemia 10
Mus musculus, Alliance of Genome Resources disease annotations

A congenital nonspherocytic hemolytic anemia that has material basis in homozygous or compound heterozygous mutation in the GSR gene on chromosome 8p21.

Identifier: DOID:0051009
Synonyms: CNSHA10; Hemolytic Anemia due to Deficiency of Glutathione Reductase, in Red Cells; Hemolytic Anemia due to Glutathione Reductase Deficiency
Parent terms: is a congenital nonspherocytic hemolytic anemia
Evidence codes: IEA electronic annotation

Associated genes (1):
- Gsr (glutathione reductase): implicated via orthology, IEA based on GSR (Hsa)
